Organism: Mus musculus
Source: RegNetwork

Targets (2):
- Foxp3 (forkhead box P3)
- Pou5f1 (POU domain, class 5, transcription factor 1)

Regulator: Phf3 (PHD finger protein 3)
